# Arachnoid Cysts

Organism: Homo sapiens
Source: Enrichr library DisGeNET
Set type: genes associated with a disease
Resource: https://www.disgenet.org

Genes (15):
- TSC1 (TSC complex subunit 1)
- COL1A2 (collagen type I alpha 2 chain)
- FGFR2 (fibroblast growth factor receptor 2)
- NOTCH3 (notch receptor 3)
- PUS3 (pseudouridine synthase 3)
- SOX2 (SRY-box transcription factor 2)
- OFD1 (OFD1 centriole and centriolar satellite protein)
- FGFR1 (fibroblast growth factor receptor 1)
- GPSM2 (G protein signaling modulator 2)
- SON (SON DNA and RNA binding protein)
- TYMS (thymidylate synthetase)
- FOXC2 (forkhead box C2)
- SLC12A2 (solute carrier family 12 member 2)
- SPAST (spastin)
- HOXD4 (homeobox D4)
